Organism: Homo sapiens
Source: GeneSigDB
Tissue: Stem Cell
Study organism: Human
Platform: affy_U133A
Source paper: PMID 18310505, TableS61

Genes (30):
- ACACB (acetyl-CoA carboxylase beta)
- AKAP9 (A-kinase anchoring protein 9)
- AKR1C2 (aldo-keto reductase family 1 member C2)
- AKR1C3 (aldo-keto reductase family 1 member C3)
- ATF3 (activating transcription factor 3)
- BRINP1 (BMP/retinoic acid inducible neural specific 1)
- CCL2 (C-C motif chemokine ligand 2)
- CELF2 (CUGBP Elav-like family member 2)
- CHI3L1 (chitinase 3 like 1)
- CRBN (cereblon)
- DENND5B (DENN domain containing 5B)
- DPP4 (dipeptidyl peptidase 4)
- ELN (elastin)
- FZD2 (frizzled class receptor 2)
- GPNMB (glycoprotein nmb)
- GPX7 (glutathione peroxidase 7)
- HAPLN1 (hyaluronan and proteoglycan link protein 1)
- HAS2 (hyaluronan synthase 2)
- HSPA1A (heat shock protein family A (Hsp70) member 1A)
- HSPA6 (heat shock protein family A (Hsp70) member 6)
- IRX5 (iroquois homeobox 5)
- KPNA2 (karyopherin subunit alpha 2)
- MAFF (MAF bZIP transcription factor F)
- MFAP5 (microfibril associated protein 5)
- NDNF (neuron derived neurotrophic factor)
- PEX13 (peroxisomal biogenesis factor 13)
- PTN (pleiotrophin)
- SHISAL1 (shisa like 1)
- SLIT3 (slit guidance ligand 3)
- VEGFC (vascular endothelial growth factor C)

Signature: StemCell_Matushansky08_35genes
Supplemental Table 6: GENES OVEREXPRESSED IN DAY21 DIFFERENTIATED hMSCs into adipocytes COMPARED TO DAY14 DIFFERENTIATING  hMSCs.
